putamen development
Gallus gallus, Gene Ontology annotations

The progression of the putamen over time from its initial formation until its mature state. The putamen is the lens-shaped basal ganglion involved with control of voluntary movement in the brain.

Identifier: GO:0021758
Parent terms: is a neural nucleus development; part of striatum development
Aspect: biological process
Evidence codes: IEA electronic annotation

Genes annotated directly (1):
- FOXP2 (forkhead box P2): involved in, IEA
